MBF transcription complex
Candida parapsilosis CDC317, Gene Ontology annotations

A protein complex that binds to the Mlu1 cell cycle box (MCB) promoter element, consensus sequence ACGCGN, and is involved in regulation of transcription during the G1/S transition of the cell cycle. In Saccharomyces, the complex contains a heterodimer of the DNA binding protein Mbp1p and the activator Swi6p, and is associated with additional proteins known as Nrm1p, Msa1p, and Msa2p; in Schizosaccharomyces the complex contains Res1p, Res2p, and Cdc10p.

Identifier: GO:0030907
Synonyms: DSC1 transcription factor complex; MBF; Mlu1-box binding factor
Parent terms: is a RNA polymerase II transcription regulator complex
Aspect: cellular component
Evidence codes: IEA electronic annotation

Genes annotated directly (1):
- SWI4 (SBF complex DNA-binding subunit): part of, IEA
